Organism: Drosophila melanogaster
Source: Gene Ontology annotations
Aspect: molecular function
Evidence codes: IBA biological aspect of ancestor; IEA electronic annotation; IMP mutant phenotype; ISS sequence or structural similarity

Genes annotated directly (3):
- Duox: enables, IMP PMID:34622778; IEA; IBA
- AIF (Apoptosis inducing factor): enables, IEA; ISS; IBA
- Pyroxd1 (Pyridine nucleotide-disulfide oxidoreductase domain 1): enables, ISS; IEA

GO term: NAD(P)H oxidase H2O2-forming activity
Catalysis of the reaction: NAD(P)H + H+ + O2 = NAD(P)+ + H2O2.
Identifier: GO:0016174
Parent terms: is a oxidoreductase activity, acting on NAD(P)H, oxygen as acceptor
